Macro domain
Homo sapiens, Harmonizome dataset InterPro Predicted Protein Domain Annotations

Link: https://www.ebi.ac.uk/interpro/entry/IPR002589
Set type: protein domain
Association: protein-protein domain associations by sequence similarity to domain signatures
Measurement: association by computational motif search

Genes (10):
- MACROH2A2 (macroH2A.2 histone)
- MACROD2 (mono-ADP ribosylhydrolase 2)
- CHD1L (chromodomain helicase DNA binding protein 1 like)
- PARP9 (poly(ADP-ribose) polymerase family member 9)
- PARP15 (poly(ADP-ribose) polymerase family member 15)
- OARD1 (O-acyl-ADP-ribose deacylase 1)
- MACROH2A1 (macroH2A.1 histone)
- PARP14 (poly(ADP-ribose) polymerase family member 14)
- MACROD1 (mono-ADP ribosylhydrolase 1)
- GDAP2 (ganglioside induced differentiation associated protein 2)
